Organism: Sus scrofa
Source: Gene Ontology annotations
Aspect: molecular function
Evidence codes: IBA biological aspect of ancestor; IEA electronic annotation

Genes annotated directly (2):
- NCBP1 (nuclear cap binding protein subunit 1): enables, IEA; IBA
- NCBP3 (nuclear cap binding subunit 3): enables, IBA; IEA

Genes annotated directly: enables, IEA (6):
- IFIT5 (interferon induced protein with tetratricopeptide repeats 5)
- LARP1 (La ribonucleoprotein 1, translational regulator)
- LARP1B (La ribonucleoprotein 1B)
- NCBP2 (nuclear cap binding protein subunit 2)
- NCBP2L
- SNUPN (snurportin 1)

Further genes annotated to more specific terms (8):
DCPS, EIF4E, EIF4E3, EIF4E2, EIF4E1B, GEMIN5, EIF3D, AGO2

GO term: RNA cap binding
Binding to a 7-methylguanosine (m7G) group or derivative located at the 5' end of an RNA molecule.
Identifier: GO:0000339
Parent terms: is a RNA binding
Child terms with annotated genes: RNA 7-methylguanosine cap binding (11); mRNA cap binding (2)
